Organism: Homo sapiens
Source: Harmonizome dataset HMDB Metabolites of Enzymes
Set type: metabolite
Association: protein-metabolite associations by manual literature curation
Measurement: association by literature curation

Genes (34):
- PNPLA4 (patatin like domain 4, phospholipase and triacylglycerol lipase)
- PNLIP (pancreatic lipase)
- PLB1 (phospholipase B1)
- LIPE (lipase E, hormone sensitive type)
- MGLL (monoglyceride lipase)
- CES1 (carboxylesterase 1)
- APOC3 (apolipoprotein C3)
- LIPC (lipase C, hepatic type)
- CPT2 (carnitine palmitoyltransferase 2)
- MOGAT1 (monoacylglycerol O-acyltransferase 1)
- APOE (apolipoprotein E)
- CPT1A (carnitine palmitoyltransferase 1A)
- PNLIPRP1 (pancreatic lipase related protein 1)
- LIPA (lipase A, lysosomal acid type)
- SLC27A1 (solute carrier family 27 member 1)
- LIPG (lipase G, endothelial type)
- DGAT1 (diacylglycerol O-acyltransferase 1)
- MTTP (microsomal triglyceride transfer protein)
- MOGAT3 (monoacylglycerol O-acyltransferase 3)
- PNLIPRP2 (pancreatic lipase related protein 2 (gene/pseudogene))
- DGAT2 (diacylglycerol O-acyltransferase 2)
- P4HB (prolyl 4-hydroxylase subunit beta)
- APOA4 (apolipoprotein A4)
- MOGAT2 (monoacylglycerol O-acyltransferase 2)
- CPT1B (carnitine palmitoyltransferase 1B)
- APOA5 (apolipoprotein A5)
- LPL (lipoprotein lipase)
- APOA1 (apolipoprotein A1)
- PNPLA3 (patatin like domain 3, 1-acylglycerol-3-phosphate O-acyltransferase)
- CEL (carboxyl ester lipase)
- CETP (cholesteryl ester transfer protein)
- CD36 (CD36 molecule (CD36 blood group))
- APOB (apolipoprotein B)
- LIPF (lipase F, gastric type)

Gene list: TG(18:3(6Z,9Z,12Z)/22:0/20:5(5Z,8Z,11Z,14Z,17Z))
Link: http://www.hmdb.ca/metabolites/HMDB52925
